microRNA set: LSM14B
Species: Homo sapiens
Database: miEAA, miRTarBase mature

microRNAs (4):
hsa-miR-215-5p, hsa-miR-192-5p, hsa-miR-125b-5p, hsa-miR-193a-3p
